Organism: Homo sapiens
Source: Enrichr library Jensen DISEASES Curated 2025
Set type: genes associated with a disease
Resource: http://diseases.jensenlab.org/

Genes (65):
- AARS2 (alanyl-tRNA synthetase 2, mitochondrial)
- AKT1 (AKT serine/threonine kinase 1)
- AOPEP (aminopeptidase O (putative))
- AR (androgen receptor)
- BARD1 (BRCA1 associated RING domain 1)
- BMP15 (bone morphogenetic protein 15)
- BNC1 (basonuclin zinc finger protein 1)
- BRCA1 (BRCA1 DNA repair associated)
- BRCA2 (BRCA2 DNA repair associated)
- BRIP1 (BRCA1 interacting DNA helicase 1)
- C14orf39 (chromosome 14 open reading frame 39)
- CDH1 (cadherin 1)
- CHEK2 (checkpoint kinase 2)
- CTNNB1 (catenin beta 1)
- DENND1A (DENN domain containing 1A)
- DIAPH2 (diaphanous related formin 2)
- ERBB4 (erb-b2 receptor tyrosine kinase 4)
- ERCC6 (ERCC excision repair 6, chromatin remodeling factor)
- FANCM (FA complementation group M)
- FIGLA (folliculogenesis specific bHLH transcription factor)
- FMR1 (fragile X messenger ribonucleoprotein 1)
- FOXL2 (forkhead box L2)
- FSHB (follicle stimulating hormone subunit beta)
- FSHR (follicle stimulating hormone receptor)
- FTO (FTO alpha-ketoglutarate dependent dioxygenase)
- GATA4 (GATA binding protein 4)
- GDF9 (growth differentiation factor 9)
- HFM1 (helicase for meiosis 1)
- HMGA2 (high mobility group AT-hook 2)
- HSF2BP (heat shock transcription factor 2 binding protein)
- INSR (insulin receptor)
- KRR1 (KRR1 small subunit processome component)
- LHCGR (luteinizing hormone/choriogonadotropin receptor)
- MCM8 (minichromosome maintenance 8 homologous recombination repair factor)
- MEIOB (meiosis specific with OB-fold)
- MLH1 (mutL homolog 1)
- MRE11 (MRE11 double strand break repair nuclease)
- MSH2 (mutS homolog 2)
- MSH4 (mutS homolog 4)
- MSH5 (mutS homolog 5)
- MSH6 (mutS homolog 6)
- NBN (nibrin)
- NOBOX (NOBOX oogenesis homeobox)
- NR5A1 (nuclear receptor subfamily 5 group A member 1)
- OPCML (opioid binding protein/cell adhesion molecule like)
- PALB2 (partner and localizer of BRCA2)
- PIK3CA (phosphatidylinositol-4,5-bisphosphate 3-kinase catalytic subunit alpha)
- PMS2 (PMS1 homolog 2, mismatch repair system component)
- POF1B (POF1B actin binding protein)
- PRKN (parkin RBR E3 ubiquitin protein ligase)
- RAB5B (RAB5B, member RAS oncogene family)
- RAD50 (RAD50 double strand break repair protein)
- RAD51C (RAD51 paralog C)
- RAD51D (RAD51 paralog D)
- STAG3 (STAG3 cohesin complex component)
- STK11 (serine/threonine kinase 11)
- SUOX (sulfite oxidase)
- SYCE1 (synaptonemal complex central element protein 1)
- SYCP2L (synaptonemal complex protein 2 like)
- THADA (THADA armadillo repeat containing)
- TOX3 (TOX high mobility group box family member 3)
- TP53 (tumor protein p53)
- TP63 (tumor protein p63)
- XRCC2 (X-ray repair cross complementing 2)
- YAP1 (Yes1 associated transcriptional regulator)

Gene list: FEMALE REPRODUCTIVE SYSTEM DISEASE
